# positive regulation of proteasomal ubiquitin-dependent protein catabolic process

Organism: Sus scrofa
Source: Gene Ontology annotations
Aspect: biological process
Evidence codes: IBA biological aspect of ancestor; IEA electronic annotation; ISS sequence or structural similarity

Any process that activates or increases the frequency, rate or extent of the breakdown of a protein or peptide by hydrolysis of its peptide bonds, initiated by the covalent attachment of ubiquitin, and mediated by the proteasome.

Genes annotated directly (2):
- RACK1 (receptor for activated C kinase 1): involved in, ISS; IEA
- CLU (clusterin): involved in, IBA; IEA; ISS

Genes annotated directly: involved in, IEA (30):
- SOCS4 (suppressor of cytokine signaling 4)
- VCP (valosin containing protein)
- SIRT6 (sirtuin 6)
- HAMP (hepcidin antimicrobial peptide)
- CBFA2T3 (CBFA2/RUNX1 partner transcriptional co-repressor 3)
- DAB2 (DAB adaptor protein 2)
- USP5 (ubiquitin specific peptidase 5)
- TF (transferrin)
- RBX1 (ring-box 1)
- SOCS5 (suppressor of cytokine signaling 5)
- LRRK2 (leucine rich repeat kinase 2)
- DVL1 (dishevelled segment polarity protein 1)
- SIRT2 (sirtuin 2)
- PLK3 (polo like kinase 3)
- NKD2 (NKD inhibitor of WNT signaling pathway 2)
- DDRGK1 (DDRGK domain containing 1)
- PAQR3 (progestin and adipoQ receptor family member 3)
- PSEN1 (presenilin 1)
- PSMD10 (proteasome 26S subunit, non-ATPase 10)
- PLK1 (polo like kinase 1)
- PRICKLE1 (prickle planar cell polarity protein 1)
- PIAS1 (protein inhibitor of activated STAT 1)
- NUB1 (negative regulator of ubiquitin like proteins 1)
- NOP53 (NOP53 ribosome biogenesis factor)
- SH3RF2 (SH3 domain containing ring finger 2)
- STUB1 (STIP1 homology and U-box containing protein 1)
- RAD23A (RAD23 homolog A, nucleotide excision repair protein)
- FBXW8 (F-box and WD repeat domain containing 8)
- MDM2 (MDM2 proto-oncogene)
- COP1 (COP1 E3 ubiquitin ligase)

Genes annotated directly: involved in, IBA (9):
RNF180, DDA1, HSPA1A, HSPA1B, CSNK1D, PABIR2, AXIN1, CSNK1E, AXIN2

Genes annotated directly: involved in, IBA; IEA (5):
DET1, GSK3A, PABIR1, TRIB1, TRIB2

Further genes annotated to more specific terms (4):
CCDC6, CDC20, CDC20B, MTOR

Identifier: GO:0032436
Synonyms: up regulation of proteasomal ubiquitin-dependent protein catabolic process; up-regulation of proteasomal ubiquitin-dependent protein catabolic process; upregulation of proteasomal ubiquitin-dependent protein catabolic process
Parent terms: is a regulation of proteasomal ubiquitin-dependent protein catabolic process; is a positive regulation of proteasomal protein catabolic process; is a positive regulation of ubiquitin-dependent protein catabolic process
Regulates: positively regulates proteasome-mediated ubiquitin-dependent protein catabolic process
Child terms with annotated genes: positive regulation of SCF-dependent proteasomal ubiquitin-dependent catabolic process (2); positive regulation of anaphase-promoting complex-dependent catabolic process (2)
